Alzheimer's disease(DOID:10652)
Caenorhabditis elegans, WormEnrichr library Human Diseases from WormBase 2018

Set type: genes linked to a human disease

Genes (10):
- acn-1 (Inactive angiotensin-converting enzyme-related protein)
- apl-1 (Amyloid-beta-like protein)
- feh-1 (Amyloid beta A4 precursor protein-binding family B member 2-like;Protein Fe65 homolog)
- pis-1 (PAX-interacting protein 1)
- sel-12 (Presenilin sel-12)
- sma-9 (Transcription factor sma-9)
- spr-4 (Suppressor of presenilin protein 4)
- svh-1 (Serine protease svh-1)
- trxr-2 (putative glutathione reductase 2)
- xbp-1 (X-box-binding protein 1)
